Compound: PREDNISOLONE
Species: Homo sapiens
Database: DGIdb

Targets (27):
- G6PD (glucose-6-phosphate dehydrogenase): NCI
- FCGR3A (Fc gamma receptor IIIa): NCI, PharmGKB
- GATA3 (GATA binding protein 3): PharmGKB
- ALPP (alkaline phosphatase, placental): NCI
- PNPLA3 (patatin like domain 3, 1-acylglycerol-3-phosphate O-acyltransferase): PharmGKB
- CYP3A4 (cytochrome P450 family 3 subfamily A member 4): PharmGKB
- ANXA1 (annexin A1): TEND
- AR (androgen receptor): DTC
- DSE (dermatan sulfate epimerase): PharmGKB
- RAC2 (Rac family small GTPase 2): PharmGKB
- FCGR3B (Fc gamma receptor IIIb): NCI
- NR3C2 (nuclear receptor subfamily 3 group C member 2): agonist; GuideToPharmacology
- NR3C1 (nuclear receptor subfamily 3 group C member 1): agonist; ChEMBL, GuideToPharmacology, TEND, TTD, TdgClinicalTrial
- CYP3A5 (cytochrome P450 family 3 subfamily A member 5): NCI
- HMGB1 (high mobility group box 1): NCI
- PLG (plasminogen): NCI
- RPS19 (ribosomal protein S19): NCI
- BGLAP (bone gamma-carboxyglutamate protein): NCI
- LCAT (lecithin-cholesterol acyltransferase): NCI
- CYBA (cytochrome b-245 alpha chain): PharmGKB
- TG (thyroglobulin): NCI
- TAT (tyrosine aminotransferase): NCI
- NFE2L2 (NFE2 like bZIP transcription factor 2): DTC
- CD34 (CD34 molecule): NCI
- BAX (BCL2 associated X, apoptosis regulator): NCI
- TSPYL1 (TSPY like 1): PharmGKB
- MTHFR (methylenetetrahydrofolate reductase): PharmGKB
